cysteine-type endopeptidase activator activity (GO:0140608)
Homo sapiens, miEAA, GO Annotations indirect mature

microRNAs (80):
hsa-miR-1-3p hsa-miR-100-5p hsa-miR-10a-5p hsa-miR-10b-5p hsa-miR-1236-3p hsa-miR-15a-5p hsa-miR-16-5p hsa-miR-1827 hsa-miR-1910-3p hsa-miR-193b-3p hsa-miR-194-5p hsa-miR-202-5p hsa-miR-219a-1-3p hsa-miR-221-5p hsa-miR-223-3p hsa-miR-224-3p hsa-miR-2467-3p hsa-miR-3160-3p hsa-miR-3165 hsa-miR-3190-5p hsa-miR-3202 hsa-miR-335-5p hsa-miR-337-3p hsa-miR-339-5p hsa-miR-34a-5p
hsa-miR-3612 hsa-miR-3613-3p hsa-miR-363-5p hsa-miR-3672 hsa-miR-375-3p hsa-miR-377-5p hsa-miR-383-3p hsa-miR-3926 hsa-miR-412-3p hsa-miR-4257 hsa-miR-431-5p hsa-miR-4421 hsa-miR-4487 hsa-miR-4493 hsa-miR-4533 hsa-miR-455-3p hsa-miR-4635 hsa-miR-4668-5p hsa-miR-4684-5p hsa-miR-4695-5p hsa-miR-4698 hsa-miR-4712-3p hsa-miR-4724-5p hsa-miR-4725-5p hsa-miR-4786-5p
hsa-miR-4793-5p hsa-miR-4797-5p hsa-miR-522-3p hsa-miR-548c-3p hsa-miR-548s hsa-miR-555 hsa-miR-558 hsa-miR-5699-3p hsa-miR-593-3p hsa-miR-6079 hsa-miR-6086 hsa-miR-629-5p hsa-miR-6499-3p hsa-miR-650 hsa-miR-6511a-5p hsa-miR-6515-3p hsa-miR-6516-5p hsa-miR-661 hsa-miR-665 hsa-miR-6732-3p hsa-miR-6745 hsa-miR-6754-3p hsa-miR-6818-3p hsa-miR-6837-3p hsa-miR-6861-5p
hsa-miR-6864-3p hsa-miR-6895-3p hsa-miR-769-5p hsa-miR-7977 hsa-miR-8073
